# 1,5-anhydro-D-fructose reductase activity

Organism: Mus musculus
Source: Gene Ontology annotations
Aspect: molecular function
Evidence codes: EXP inferred from experiment; IEA electronic annotation; ISO sequence orthology

Catalysis of the reaction: 1,5-anhydro-D-glucitol + NADP+ = 1,5-anhydro-D-fructose + H+ + NADPH.

Genes annotated directly (1):
- Akr1e1 (aldo-keto reductase family 1, member E1): enables, EXP PMID:18323634; IEA; ISO

Identifier: GO:0050571
Parent terms: is a oxidoreductase activity, acting on the CH-OH group of donors, NAD or NADP as acceptor
